Organism: Homo sapiens
Source: ChEA3 tissue library, heart
Content: genes co-expressed with the factor in samples of this tissue

Co-expressed genes (300):
MTNAP1, TTI1, BRD8, CKAP5, DCLRE1A, TOPBP1, MIS12, CDC23, XPO7, SPIN1, WDR35, WDCP, ZSCAN21, RCOR1, ZBTB34, XRCC5, POLG2, PIGC, MEX3C, CCDC77, VEZT, SUPT20H, ZNF134, WDR20, CPSF3,
ACTL6A, TRMT11, RNF38, POLR3C, ZSCAN12, POGK, BUD13, ZFP62, TADA1, PPP4R3A, KIAA0753, C4orf46, FUBP1, YAE1, TTC17, WDR19, CSTF3, RBM12, PGBD1, ZNF266, CSTF1, CSE1L, NFYA, BAZ1B, SMARCAD1,
SMC3, AADAT, ASF1A, HEATR6, CCNT2, ZIK1, DMTF1, GEN1, THAP12, NUP153, SACM1L, POLR3F, CRKL, ZSCAN26, JADE3, RCBTB1, SIN3A, IPO9, ZNF740, SF3B1, ANAPC7, MAPK8, MSH2, MGME1, ABI2,
POLA1, ZNF195, ZNF35, RNF4, KDM6A, EIF4G2, ZNF207, SMC1A, REST, SP1, ZW10, MED1, RRAGB, TIA1, SLX4IP, ICE1, KANSL2, RYK, CPSF6, ARHGAP19, KIAA1143, RPL6, DDX18, HNRNPR, RMI1,
POLD3, MAP2K4, PIP5K1A, CCDC14, CEP95, ENOPH1, ZBTB5, PHAF1, SETD2, SUDS3, WDR5B, CBX1, ZNF532, VIPAS39, N4BP1, ZNF623, SEC24B, MCM8, UBTD2, ZBTB49, POLR2B, MED20, CTNND1, ATAT1, TNKS,
ZKSCAN4, QSER1, LARS1, ZNF318, CDC7, SFPQ, ZNF155, NUP188, NKRF, SAXO6, SELENOI, TP53BP1, KDM1A, WDR48, SNX5, WDR75, SRSF6, ERI2, ZBTB33, PSTK, GUF1, OTUD3, AC125232.1, PRR14L, CLK2,
POLR2D, NDC1, RNF34, DESI2, TPP2, PALS1, UTP14A, MBTD1, PPP4R1, EZH2, EPC2, RBL1, ZNF606, ARHGAP32, ZNF473, CCNJ, NUP155, FBXO34, SUV39H2, OLA1, NUP160, FASTKD3, SERTAD2, NUP58, ZDHHC23,
PRMT3, WAPL, NCBP1, CHD8, SLC35B4, TLK2, ZNF280C, LUC7L, BRIP1, SLC18B1, ZNF146, HAT1, ROR1, ZSCAN16, PLEKHA8P1, S100PBP, KIF15, EXOSC10, CTCF, KCTD3, KCTD6, TARBP1, TSEN15, ARHGAP42, CAPRIN1,
TCF12, RIMOC1, ZMYM4, DDX42, FIGNL1, DDX55, AASDH, TCF20, DDX52, ZNF614, U2SURP, ZDHHC13, PRPF8, INTS2, LPIN2, KMT5B, KIF18A, RBBP8, TASP1, SGPL1, ZDHHC6, ALG8, DDX50, USP7, IREB2,
CPAP, ADAM22, COX15, ZNF660, KBTBD2, PWWP2A, ZNF334, NEK3, MLLT10, PAXIP1, LGR4, VEZF1, FBXO5, SCML2, ZNF627, ETV3, TDG, RAD21, PIP4K2B, CRNKL1, PIGU, TJP1, GORAB, ZNF93, CCT2,
TTC27, OXSR1, SUPT7L, RBM26, PRORP, E2F5, ZSCAN29, ZBTB26, DNA2, NCBP3, ZFR, FAIM, YTHDF1, SIMC1, ALDH7A1, PNN, KIF23, SPIN3, SRSF2, ARID2, SMU1, RPS25, CCDC138, GPBP1, PRTFDC1,
FOXJ3, PPWD1, MAP3K7, CDK14, PBX1, NIPBL, RFC3, NUDT21, USP51, BPNT2, ALG13, LRP6, AMER1, ZNF852, BCL9, SAP130, RRP15, ICE2, CGGBP1, MSH6, TOP2B, ZNF416, KLHL23, ZBTB24, DTL

Transcription factor: ZSCAN9 (zinc finger and SCAN domain containing 9)
